# ZNF768 (zinc finger protein 768)

Organism: Homo sapiens
Source: ChEA3 tissue library, breast
Content: genes co-expressed with the factor in samples of this tissue

Co-expressed genes (300):
TBC1D10B, MAZ, FBXL19, RAB40C, RUSF1, ZNF205, WDR24, FAM234A, PWWP2B, MACROD1, SPATA2L, PTPA, PPP4C, ZNF213, IRF2BP1, ROGDI, RNF40, PPP1R37, BRF1, PIGQ, CHMP1A, PPP1R26, CAMSAP3, ZNF467, REPIN1,
OXLD1, ZNF48, PGAP6, GPS1, TJP3, PAK4, FLYWCH2, CRIP2, MTA1, SLC25A10, ZNF316, SAMD1, ZFPL1, DYNC2I2, METTL25B, CACFD1, TARBP2, WBP1, FBRS, CENPB, ZNF512B, ABCA2, RHBDF1, RNF31, ZER1,
GNB2, DRC4, PFKL, TELO2, RPUSD1, DBNDD1, PAGR1, TAF6, ZNF646, PACS2, RAB11FIP3, NPDC1, PACSIN3, KCTD13, TAF6L, ANAPC2, KAT8, ZNF687, HAGHL, LRRC45, OGFR, TCEA2, FIZ1, NECTIN2, INO80E,
FASTK, AMDHD2, GFER, ZBTB42, KIF22, RHOT2, SLC2A4RG, FBXW5, RABEP2, RBBP8NL, MAP3K11, INTS1, AKT1, STARD10, SLC4A2, TUT1, UNC45A, ABHD16B, NPEPL1, CLDN3, PRPF6, MCRIP2, CTBP1, GAA, RABL6,
NME3, SLC25A1, ZNF282, PTOV1, PLEKHH3, TSPAN15, TBL3, HMG20B, PCNX3, SSH3, AAMP, MYG1, ALDOA, EDC4, FAAH, CNNM3, UCK1, PPP1R16A, ZNF865, NAA60, DNASE1L2, RAI1, LMTK3, ANTKMT, NHSL3,
XRCC3, THEM6, STK11, ZNF837, UBALD1, MCRS1, FKBP8, ABCA3, SYNE4, PYGO2, GPAA1, ZC3H3, RING1, PIAS4, METTL26, SEZ6L2, PRSS8, TMEM121, SCAF1, MPND, ARHGEF16, SLC33A2, GRK2, IFT140, ZBTB7B,
INPPL1, LLGL2, CTU2, RAB1B, MRPS34, PAXX, EIF3C, CUL7, GMEB2, NME4, ZNF629, BOLA1, FBXW4, METRN, MLST8, SNAPC4, CORO1B, NUMA1, DUS1L, BTBD2, FNDC10, SIX5, LRP3, TNRC18, DDAH2,
SLC38A10, CCDC22, SPNS1, OBSL1, MMP17, SH3GLB2, PRSS22, NUDT16L1, MKS1, STRN4, SAMD10, STUB1, DGKZ, SSBP4, CIZ1, RFNG, RXRA, SLC29A2, SHARPIN, ZNF787, ENKD1, CEP131, KRT19, NR2F6, RNF208,
TAOK2, TMEM205, LZTS2, FAAP100, FOXA1, CTDSP1, MAPK8IP1, NELFB, PRKCSH, MYH14, DDR1, SMARCD2, MRPL28, NOXA1, GLYR1, YBX2, TRMT61A, DNPEP, ARMC5, THOC6, COPE, TRAPPC6A, TSEN54, TP53I13, SLX1A,
SCRIB, NACC1, MPG, SIGIRR, ZC3H4, E4F1, VPS51, HSF1, TUFM, ADRA2C, GET4, H1-10, HSPB1, RARA, EHMT2, ACTR1B, PI4KB, SAPCD2, SREBF1, PATZ1, VPS37C, TMEM129, ARRDC1, ATP6V0E2, PODXL2,
ZNF598, ABHD11, FBRSL1, ZFTRAF1, ADGRL1, GPR137, TP53I11, ELMO3, B3GAT3, PPDPF, DCXR, TRAP1, HES4, EPS8L1, APH1A, IRX5, TM7SF2, PPFIA3, ULK1, NUDT18, DPP7, DDX49, ZDHHC12, SPRYD3, CYB561,
SPDEF, DDX41, LMF1, KLC2, HSD3B7, ZBTB45, ZNF444, CLDN4, ZNHIT2, IQCE, CACNG4, RHPN1, CAPN15, CEP170B, PLPPR2, POLRMT, GRINA, HDHD3, CLCN7, PRR36, ESRP2, SLC25A29, SGSM2, MEN1, ZNF668
